Organism: Drosophila melanogaster
Source: FlyEnrichr library GO Biological Process 2018
Set type: genes annotated to a Gene Ontology biological process

Genes (9):
beta4GalT7, sgl, beta3GalTII, GlcAT-P, Csgalnact, GlcAT-S, Chsy, oxt, GlcAT-I

Gene list: chondroitin sulfate proteoglycan biosynthetic process (GO:0050650)
